Gene set: HP_SYNOVIAL_LINING_HYPERPLASIA
Species: Homo sapiens
Database: MSigDB 2026.2.Hs, Human Phenotype Ontology
Description: Synovial lining hyperplasia. Synovial hyperplasia involves proliferation of mesenchymal stromal/stem cells and leads to synovial thickening, which can be observed radiographically. [PMID:27412524, PMID:30618151]
Exact source: HP:0005186

Members (9):
- IRF4 (interferon regulatory factor 4)
- PTPN2 (protein tyrosine phosphatase non-receptor type 2)
- IL2RA (interleukin 2 receptor subunit alpha)
- PTPN22 (protein tyrosine phosphatase non-receptor type 22)
- PRG4 (proteoglycan 4)
- IL2RB (interleukin 2 receptor subunit beta)
- CD247 (CD247 molecule)
- ANKRD55 (ankyrin repeat domain 55)
- STAT4 (signal transducer and activator of transcription 4)
